regulation of cardiac muscle tissue regeneration (GO:1905178)
Danio rerio, FishEnrichr library GO Biological Process GeneRIF Predicted zscore

Set type: genes predicted for the term from their co-expression with genes already linked to it

Genes (93):
- spry4 (sprouty homolog 4 (Drosophila))
- igf2b (insulin like growth factor 2b)
- ctnna1 (catenin alpha 1)
- jdp2b (Jun dimerization protein 2b)
- tgfb3 (transforming growth factor, beta 3)
- pdlim7 (PDZ and LIM domain 7)
- mmp14b (matrix metallopeptidase 14b (membrane-inserted))
- il4r.1 (interleukin 4 receptor, tandem duplicate 1)
- efnb2b (ephrin B2b)
- erbb2 (erb-b2 receptor tyrosine kinase 2)
- bmp10 (bone morphogenetic protein 10)
- socs3a (suppressor of cytokine signaling 3a)
- dpt (dermatopontin)
- wls (Wnt ligand secretion mediator)
- nppa (natriuretic peptide A)
- fzd7a (frizzled class receptor 7a)
- tcf21 (transcription factor 21)
- tbx20 (T-box transcription factor 20)
- plod1a (procollagen-lysine, 2-oxoglutarate 5-dioxygenase 1a)
- itgb1a (integrin subunit beta 1a)
- tgfb2 (transforming growth factor, beta 2)
- tpm4a (tropomyosin 4a)
- hspb11 (heat shock protein, alpha-crystallin-related, b11)
- lamb1a (laminin subunit beta 1a)
- bag3 (BAG cochaperone 3)
- egr1 (early growth response 1)
- gas6 (growth arrest specific 6)
- crispld2 (cysteine rich secretory protein LCCL domain containing 2)
- stat3 (signal transducer and activator of transcription 3 (acute-phase response factor))
- gata6 (GATA binding protein 6)
- hapln1a (hyaluronan and proteoglycan link protein 1a)
- kdr (kinase insert domain receptor (a type III receptor tyrosine kinase))
- ybx1 (Y box binding protein 1)
- kdm6ba (lysine demethylase 6Ba)
- notch1b (notch receptor 1b)
- tnnt2a (troponin T type 2a (cardiac))
- nppb (natriuretic peptide B)
- hspg2 (heparan sulfate proteoglycan 2)
- ltbp3 (latent transforming growth factor beta binding protein 3)
- sdc4 (syndecan 4)
- plxnb2a.1 (plexin b2a, tandem duplicate 1)
- kank3 (KN motif and ankyrin repeat domains 3)
- fn1b (fibronectin 1b)
- cdh2 (cadherin 2, type 1, N-cadherin (neuronal))
- ephb4b (eph receptor B4b)
- akt2 (AKT serine/threonine kinase 2)
- trpv4 (transient receptor potential cation channel, subfamily V, member 4)
- ppp2r3a (protein phosphatase 2, regulatory subunit B'', alpha)
- creb3l2 (cAMP responsive element binding protein 3 like 2)
- amotl2a (angiomotin like 2a)
- fgf3 (fibroblast growth factor 3)
- itga5 (integrin subunit alpha 5)
- pard6gb (par-6 family cell polarity regulator gamma b)
- hspb7 (heat shock protein family B (small) member 7)
- il6st (interleukin 6 cytokine family signal transduce)
- acvrl1 (activin A receptor like type 1)
- gata5 (GATA binding protein 5)
- mical2a (microtubule associated monooxygenase, calponin and LIM domain containing 2a)
- ccdc80 (coiled-coil domain containing 80)
- svep1 (sushi, von Willebrand factor type A, EGF and pentraxin domain containing 1)
- crip2 (cysteine rich protein 2)
- actn2b (actinin, alpha 2b)
- popdc2 (popeye domain cAMP effector 2)
- fn1a (fibronectin 1a)
- myo1ea (myosin IEa)
- cav1 (caveolin 1)
- cxcl18b (chemokine (C-X-C motif) ligand 18b)
- myh10 (myosin, heavy chain 10, non-muscle)
- boc (BOC cell adhesion associated, oncogene regulated)
- ror2 (receptor tyrosine kinase-like orphan receptor 2)
- gpc4 (glypican 4)
- msna (moesin a)
- myo1cb (myosin Ic, paralog b)
- vegfaa (vascular endothelial growth factor Aa)
- prdm5 (PR domain containing 5)
- rock2a (rho-associated, coiled-coil containing protein kinase 2a)
- eng (endoglin)
- mmp2 (matrix metallopeptidase 2)
- ehd1b (EH domain containing 1b)
- slc16a1b (solute carrier family 16 member 1b)
- myo18ab (myosin XVIIIA b)
- vclb (vinculin b)
- mmp14a (matrix metallopeptidase 14a (membrane-inserted))
- yap1 (Yes1 associated transcriptional regulator)
- fosl2 (FOS like 2, AP-1 transcription factor subunit)
- rhoua (ras homolog family member Ua)
- jam3b (junctional adhesion molecule 3b)
- mustn1b (musculoskeletal, embryonic nuclear protein 1b)
- kcnh6a (potassium voltage-gated channel subfamily H member 6a)
- foxc1b (forkhead box C1b)
- fermt2 (FERM domain containing kindlin 2)
- krt8 (keratin 8)
- klf4 (KLF transcription factor 4)
